microRNA set: GO0051403 stress activated mapk cascade
Species: Mus musculus
Database: miEAA, miRWalk GO mature

microRNAs (13):
- mmu-miR-106b-5p
- mmu-miR-124-3p
- mmu-miR-125b-5p
- mmu-miR-136-5p
- mmu-miR-141-3p
- mmu-miR-17-5p
- mmu-miR-181a-5p
- mmu-miR-200b-3p
- mmu-miR-200c-3p
- mmu-miR-20a-5p
- mmu-miR-324-3p
- mmu-miR-340-5p
- mmu-miR-34b-5p
